Organism: Homo sapiens
Source: Enrichr library GO Biological Process 2026
Set type: genes annotated to a Gene Ontology biological process
Resource: http://www.geneontology.org/

Genes (171):
PRKCG, PSME1, INS, PSMC5, PSME3, UFSP2, TMEM9, FMN2, SACK1D, SEM1, SNX3, PLK2, EZR, PSMB1, PSMB7, TMF1, AGAP2, HGS, CSNK2A3, PHF20L1, ATP5IF1, ASB9, PSMD11, ADGRB1, RNF41,
OAZ1, VIP, NSF, EGLN2, MDM2, NQO1, PINK1, RAB7A, USP14, CTSA, CYP51A1, DNAAF4, PSMD6, SIRT2, PSMD12, ATRAID, VPS28, GPX1, PSMC2, IDE, PSMC1, GSK3A, SNX12, PSMC6, CTSC,
OAZ2, ASB5, PIN1, RILP, EEF1A2, TNFSF12, TSPAN5, WDR91, TNF, CDK5RAP3, NUB1, RHBDF1, MSN, FOXO1, GPC3, VPS11, UBB, HMGCR, ZDHHC2, MDM4, ATP13A2, DACT1, AZIN2, PTK2B, CREBRF,
SORL1, PSMB2, AZIN1, CSNK2A1, TSPAN17, DAB2IP, APOE, HSP90AA1, PSMD3, C4BPA, LATS1, ASB11, VCP, TIPARP, PSMB5, APC, DDB1, MAD2L2, PSMA7, FAF1, PSMB4, VPS35, CHMP6, ZNF268, FURIN,
DDRGK1, PSMA6, WNT5A, SERPINB12, SF3B3, TNFAIP3, TSPAN15, AXIN1, PPP2R3A, CDKN1B, PSMD14, STX5, PSMD7, PSMC4, ODC1, UBXN2A, IRAK3, PSMA3, NELL1, DTL, CUL4A, TRIM32, PSMA4, DAOA, BARD1,
ATG7, EEF1A1, CENATAC, PSMC3, UCHL5, GSK3B, NKD1, FLNA, PSMD8, UFL1, RGP1, RHBDD1, ADRM1, PRKACA, GFAP, EGFR, PHB1, RBX1, PSMA1, PSME2, SNF8, CHEK2, RIC1, RDX, PKD1,
NUDT15, PSMA2, C4BPB, PSMA5, DCAF1, NDUFA13, UBE3A, SEC22B, AMER1, PSMD4, NEDD4, VGLL4, TRIM40, PSMD2, PSMD1, MAD2L1, PSMB3, PRKN, OAZ3, PSMB6, PSMD13

Set: Regulation of Protein Catabolic Process (GO:0042176)
